Structure: somatic gonad
Species: Caenorhabditis elegans
Database: WormBase anatomy annotations
Description: The components of the gonad that are separate from the germline proper. In hermaphrodite, these include five tissues which are all derived from the somatic primordium : the distal tip cells, the gonadal sheath, the spermatheca, the spermatheca-uterine valve (sp-ut)  and the uterus.
Identifier: WBbt:0005785
Parent terms: is a Anatomy; part of gonad
Child terms with annotated genes: hermaphrodite somatic gonadal cell (3467)
Further genes annotated only to more specific terms: 3423

Genes expressed here (67):
- mir-71 (ncRNA): WBPaper00036050
- dsh-1 (DiSHevelled related): WBPaper00040178
- sid-5 (Systemic RNA interference defective protein 5): WBPaper00041563
- let-418 (Protein let-418): WBPaper00037765
- mab-10 (NAB transcription cofactor mab-10): WBPaper00040121
- gvd-1 (Mediator of RNA polymerase II transcription subunit 21): WBPaper00066528
- vang-1 (Vang-like protein): WBPaper00040178
- ccdc-55 (Nuclear speckle splicing regulatory protein 1 homolog): WBPaper00040713
- timp-1 (NTR domain-containing protein): WBPaper00056623
- alg-2 (Protein argonaute-1): WBPaper00040911; WBPaper00065028
- sma-3 (Dwarfin sma-3): WBPaper00051279
- etr-1 (RRM domain-containing protein): WBPaper00051419
- let-526 (ARID domain-containing protein): WBPaper00040473
- rin-1 (Protein kinase domain-containing protein;Protein sprint;Rab-GAP TBC domain-containing protein;SH2 domain-containing protein;TLDc domain-containing protein;VPS9 domain-containing protein): WBPaper00043985
- aak-2 (5'-AMP-activated protein kinase catalytic subunit alpha-2): WBPaper00041788
- rpn-10 (26S proteasome non-ATPase regulatory subunit 4): WBPaper00049177
- pezo-1 (Piezo-type mechanosensitive ion channel component 1): WBPaper00059759
- cdk-11.2 (Cyclin-dependent kinase 11.2): WBPaper00054706
- T15B7.15 (GRIP domain-containing protein): WBPaper00036231
- cri-2 (Putative metalloproteinase inhibitor tag-225): WBPaper00056623
- htz-1 (Histone H2A.V): WBPaper00044623
- mett-10 (U6 small nuclear RNA (adenine-(43)-N(6))-methyltransferase): WBPaper00034719
- lin-12 (lin-12/Notch intracellular domain): WBPaper00064269
- ptc-3 (Protein patched homolog 3): WBPaper00037993
- pan-1 (P-granule-associated novel protein 1): WBPaper00042412
- rnf-121 (E3 ubiquitin ligase rnf-121): WBPaper00036076
- gpa-4 (Guanine nucleotide-binding protein alpha-4 subunit): WBPaper00061757
- snpc-4 (snRNA-activating protein complex subunit 4 homolog): WBPaper00037946
- cdk-11.1 (Cyclin-dependent kinase 11.1): WBPaper00054706
- nhr-1 (Nuclear hormone receptor family member nhr-1;Nuclear receptor domain-containing protein): WBPaper00066710
- aip-1 (AN1-type domain-containing protein): WBPaper00049177
- sod-1 (Superoxide dismutase): WBPaper00048924
- alg-1 (Protein argonaute-1): WBPaper00040911; WBPaper00065028
- prkl-1 (LIM zinc-binding domain-containing protein): WBPaper00040178
- ptb-1 (RRM domain-containing protein): WBPaper00049664
- cog-1 (Homeobox domain-containing protein): WBPaper00056194
- sir-2.3 (NAD-dependent protein deacylase sir-2.3): WBPaper00042106
- raga-1 (GTP-binding protein): WBPaper00036348
- tsp-21 (Tetraspanin-21): WBPaper00046810
- xbx-5 (X-BoX promoter element regulated): WBPaper00025051
- ham-1 (Stork-head box protein ham-1): WBPaper00041419
- pas-5 (Proteasome subunit alpha type-5): WBPaper00040206
- lep-5 (ncRNA): WBPaper00056551
- pha-4 (Defective pharyngeal development protein 4): WBPaper00037946
- riok-1 (Serine/threonine-protein kinase RIO1): WBPaper00045385
- sod-4 (Extracellular superoxide dismutase;Superoxide dismutase): WBPaper00048924
- lnkn-1 (Protein linkin): WBPaper00046064
- ckb-3 (Putative choline kinase B3): WBPaper00056316
- alkb-8 (Fe2OG dioxygenase domain-containing protein): WBPaper00055476
- clr-1 (Receptor-type tyrosine-protein phosphatase;protein-tyrosine-phosphatase): WBPaper00051396
- endu-2 (EndoU domain-containing protein): WBPaper00061106
- somi-1 (Zinc finger protein somi-1): WBPaper00040280
- bam-2 (Neurexin-related protein bam-2): WBPaper00006123
- famk-1 (Extracellular serine/threonine protein kinase CeFam20): WBPaper00058593
- cest-17 (Carboxylic ester hydrolase): WBPaper00024505
- fln-1 (Calponin-homology (CH) domain-containing protein;FiLamiN (actin binding protein) homolog): WBPaper00039984
- vps-52 (Vacuolar protein sorting-associated protein 52 homolog): WBPaper00044484
- tps-1 (Alpha,alpha-trehalose-phosphate synthase): WBPaper00061131
- tlk-1 (Protein kinase domain-containing protein;Serine/threonine-protein kinase tousled-like 1): WBPaper00056024
- div-1 (DNA polymerase alpha subunit B): WBPaper00054520
- zmp-2 (Matrix metalloproteinase-B): WBPaper00036427
- rab-6.1 (Ras-related protein rab-6.1): WBPaper00049258
- swsn-9 (Bromo domain-containing protein): WBPaper00046494
- mir-84 (ncRNA): WBPaper00028747
- sup-26 (RRM domain-containing protein): WBPaper00050903
- acs-1 (Medium-chain acyl-CoA ligase ACSF2, mitochondrial): WBPaper00040893
- Y56A3A.7 (Homeobox protein cut-like): WBPaper00036050

Genes expressed here: WBPaper00065028 (5):
nrde-3, ppw-1, sago-1, vsra-1, ergo-1
